Alicycliphilus denitrificans K601: curated Gene Ontology annotations
Source: UniProt-GOA
Evidence codes: EXP inferred from experiment

L-lactate oxidase activity (molecular function, GO:0120572)
- Alide2_0580 (L-lactate oxidase): enables, EXP PMID:34555022
